Organism: Homo sapiens
Source: miEAA, miRBase Pubmed precursor

microRNAs (23):
hsa-mir-129-1, hsa-mir-129-2, hsa-mir-184, hsa-mir-185, hsa-mir-186, hsa-mir-188, hsa-mir-190a, hsa-mir-191, hsa-mir-192, hsa-mir-193a, hsa-mir-194-1, hsa-mir-194-2, hsa-mir-195, hsa-mir-196a-1, hsa-mir-196a-2, hsa-mir-197, hsa-mir-198, hsa-mir-199a-1, hsa-mir-199a-2, hsa-mir-200a, hsa-mir-206, hsa-mir-208a, hsa-mir-24-1

microRNA set: 12554859
